GO term: Rap protein signal transduction
Species: Rattus norvegicus
Database: Gene Ontology annotations
Description: An intracellular signaling cassette in which a small monomeric GTPase of the Rap subfamily relays a signal.
Identifier: GO:0032486
Parent terms: is a small GTPase-mediated signal transduction
Aspect: biological process
Evidence codes: IBA biological aspect of ancestor; IDA direct assay; IEA electronic annotation; ISO sequence orthology; ISS sequence or structural similarity

Genes annotated directly (10):
- Plk2 (polo-like kinase 2): involved in, IDA PMID:21382555
- Rap1a (RAP1A, member of RAS oncogene family): involved in, IEA; ISS; IBA; ISO
- Rap1b (RAP1B, member of RAS oncogene family): involved in, IEA; ISS; IBA; ISO
- Rap2a (RAP2A, member of RAS oncogene family): involved in, IEA; ISO
- Rap2b (RAP2B, member of RAS oncogene family): involved in, IEA; ISS; IBA; ISO
- Rap2c (RAP2C, member of RAS oncogene family): involved in, IEA; IBA; ISO
- Rapgef1 (Rap guanine nucleotide exchange factor 1): involved in, IBA; ISO
- Rapgef2 (Rap guanine nucleotide exchange factor 2): involved in, ISS; IBA; ISO
- Rapgef3 (Rap guanine nucleotide exchange factor 3): involved in, ISS; IBA; ISO
- Sgsm3 (small G protein signaling modulator 3): involved in, ISS; ISO

Genes annotated directly: involved in, IBA (6):
Diras3, ENSRNOG00000063623, ENSRNOG00000066432, Rapgef4, Rapgef5, Rapgefl1
